ZNF667 (zinc finger protein 667)
Homo sapiens, ChEA3 tissue library, heart

Content: genes co-expressed with the factor in samples of this tissue

Co-expressed genes (300):
TRDMT1, CSTPP1, CTD-2369P2.10, CYP20A1, ZNF20, LAT2, REDIC1, ZNF10, BROX, TSPAN10, PF4V1, RP11-889L3.1, VDAC1P5, PARP1P1, SNRPCP3, CCDC149, MGAT5B, GJB4, CPB1, KIAA1549, CCDC162P, PRPS2, PINX1, LGR6, TMEM119,
NRG2, RGS11, SCLT1, IRAG2, BRCA1, RUNDC1, ZNF175, MAD2L1BP, ZNF335, NCBP2AS2, RFC2, SVIP, DOLPP1, FUNDC1, PNPT1, FBXL4, LSAMP, PIP4K2A, RPUSD3, NCK2, DEDD2, UXS1, DNAAF5, ZNF641, WDR41,
TMEM168, PLEKHG4B, CEP120, TRIM41, LEPR, H2AC18, EFNA5, LRP2BP, MCU, MYLIP, REV1, IMPA2, CMIP, RNF220, EGR3, MED16, PDCD5, BRD9, TRIP11, EMC3, WASF1, NSRP1, MRPL4, STK4, GTF3C5,
KLHL25, EIF2AK2, ARHGAP10, PDCD4, AC240274.1, NRAS, UBE2E3, FNDC3A, H2BC4, STAU2, C5orf24, SH3BGRL, EMC1, HYCC1, PPM1L, RGS18, UPF1, G3BP1, HMBOX1, TSPAN14, PGRMC1, FYTTD1, KNL1, ST3GAL6, NEDD8,
ITFG1, ALMS1, KIF2A, GNG11, AC113404.1, MTND5P10, PPBP, SENP3, GAN, BCAP29, CLOCK, BTBD2, FTH1P2, MINK1, PTPRJ, GPR22, ITGB3, MAP3K7CL, F13A1, YIPF4, ATF7, TAB2, FNIP2, HNRNPUL2-BSCL2, BIRC5,
ZNF292, DOCK8, OST4, TPX2, BEX3, SPNS1, DMTN, RAB6A, GPBP1L1, CAVIN2, SH3BP4, DNM1L, MATR3, H2AZ2, BCLAF1, F11R, NFAT5, TPR, DCP2, HMGCS1, FTO, SLC44A2, FAM78A, GOSR1, USP33,
LUC7L2, ZFAND5, NPEPPS, RBBP4, TMEM59, MAPRE2, TRAM1, XPO1, RAD23B, EIF3M, MRPS7, TUBA4A, MORN4, SND1, TAX1BP1, TGFB1, EIF4G3, YWHAZ, BCL2L1, RUFY1, ITGA2B, LARP1, VDAC3, ABL2, CDC5L,
PPP1R12A, TM4SF1, TXLNA, KAT6A, PTEN, IQGAP1, TMEM182, PTGS1, GNAI3, RBM20, YWHAQ, SAT1, ILF3, LPP, EIF4EBP2, HNRNPH1, NCKAP1, BLTP3A, TLN1, ECE1, MIPOL1, MAPK9, MAP1B, C3orf62, ZC3HAV1,
MAGED1, TMSB4X, NCOA4, HINT3, SEC61A1, MTRNR2L4, CALM3, MBNL1, UBAP2L, SAMM50P1, RP11-722G7.1, RHOA, ZNF75A, AC067940.1, OR7A19P, DYNC2H1, AC003989.4, RP11-311B14.1, AC073052.1, ZFP14, RP11-491H9.3, RP1-261D10.1, CTD-2192J16.17, ANKAR, TXNRD1,
AP004290.1, PPP2R1A, RAF1, AIMP1P1, EPPIN, CEP192, GTF2F2P1, RP11-439E19.6, ZNF780A, TBC1D32, TIMM9P1, RP11-430H12.2, TAGLN2, RP11-432B6.1, AL133244.1, AC000367.1, ZNF782, RP11-474L11.5, RP11-299A16.1, VMP1, RBM22P4, PLCG2, SPEF2, RP11-210N13.1, N4BP2,
RP11-10L12.2, ZNF568, CNTLN, AC006994.1, RP11-508N12.3, KRR1P1, EFCAB6, RP11-22B10.3, BIRC6, RP11-455G16.1, CCDC144BP, AP004289.2, TAS2R13, SPICE1, RANBP17, RP11-406H23.5, NBPF10, RP11-744O11.2, ZNF726, RP11-301M17.2, AC002429.4, NDUFB4P1, RP11-86K22.1, RPL17P19, SHOC1,
HMGB1P41, EFHC1, TIGD1, ZNF451, TAS2R43, PIGFP2, AC026348.1, AC104058.1, CCDC169, ERICH3, TAS2R19, PUS7L, ZNF354C, RALGAPA1P1, RP11-73E6.2, RP11-1264N5.1, RP11-549L6.2, OR52H1, FSBP, RPS29P22, RP3-453I5.2, ANKRD36, TRPM3, RP11-351O1.4, RP11-608O8.2
